# ruffle membrane (GO:0032587)

Organism: Mus musculus
Source: miEAA, GO Annotations indirect mature

microRNAs (137):
mmu-miR-1192, mmu-miR-541-5p, mmu-miR-17-5p, mmu-miR-1906, mmu-miR-466i-5p, mmu-miR-1187, mmu-miR-136-5p, mmu-miR-344f-5p, mmu-miR-882, mmu-miR-155-5p, mmu-miR-200c-3p, mmu-miR-1b-5p, mmu-miR-546, mmu-miR-26a-5p, mmu-miR-466e-5p, mmu-miR-30a-5p, mmu-miR-297a-5p, mmu-miR-5135, mmu-miR-466f-3p, mmu-miR-568, mmu-miR-1892, mmu-miR-741-3p, mmu-miR-495-3p, mmu-miR-133a-3p, mmu-miR-3473d,
mmu-miR-298-5p, mmu-miR-195a-5p, mmu-miR-532-5p, mmu-miR-149-5p, mmu-miR-1251-5p, mmu-miR-129-1-3p, mmu-miR-429-3p, mmu-miR-466m-3p, mmu-miR-3085-3p, mmu-miR-670-5p, mmu-miR-1199-5p, mmu-miR-539-5p, mmu-miR-3473a, mmu-miR-3058-5p, mmu-miR-677-5p, mmu-miR-672-5p, mmu-miR-466p-5p, mmu-miR-1968-5p, mmu-miR-200b-3p, mmu-miR-466b-3p, mmu-miR-466i-3p, mmu-miR-466c-5p, mmu-miR-374b-5p, mmu-miR-466c-3p, mmu-miR-152-3p,
mmu-miR-292a-5p, mmu-miR-322-5p, mmu-miR-384-3p, mmu-miR-3572-3p, mmu-miR-706, mmu-miR-223-3p, mmu-miR-7b-5p, mmu-miR-340-5p, mmu-miR-1194, mmu-miR-686, mmu-miR-1894-5p, mmu-miR-124-3p, mmu-miR-674-5p, mmu-miR-290a-5p, mmu-miR-3064-5p, mmu-miR-344f-3p, mmu-miR-129-5p, mmu-miR-761, mmu-miR-465b-5p, mmu-miR-1933-3p, mmu-miR-5101, mmu-miR-22-5p, mmu-miR-758-3p, mmu-miR-148a-3p, mmu-miR-148b-3p,
mmu-miR-465a-5p, mmu-miR-876-5p, mmu-miR-466o-5p, mmu-let-7b-5p, mmu-miR-425-5p, mmu-miR-16-5p, mmu-miR-181b-5p, mmu-miR-3082-5p, mmu-miR-362-3p, mmu-miR-466a-5p, mmu-miR-143-5p, mmu-miR-1195, mmu-miR-466d-5p, mmu-miR-1190, mmu-miR-1264-3p, mmu-miR-190a-5p, mmu-miR-329-3p, mmu-miR-1896, mmu-miR-181a-5p, mmu-miR-5113, mmu-miR-3971, mmu-miR-433-3p, mmu-miR-10a-5p, mmu-miR-759, mmu-miR-532-3p,
mmu-miR-1907, mmu-miR-3088-3p, mmu-miR-362-5p, mmu-miR-301b-3p, mmu-miR-369-3p, mmu-miR-466k, mmu-miR-883a-5p, mmu-miR-3059-5p, mmu-miR-30e-5p, mmu-miR-15a-5p, mmu-miR-339-5p, mmu-miR-465c-5p, mmu-miR-466o-3p, mmu-miR-10b-5p, mmu-miR-185-5p, mmu-miR-1b-3p, mmu-miR-30c-5p, mmu-miR-15b-5p, mmu-miR-466b-5p, mmu-miR-34b-5p, mmu-miR-877-5p, mmu-miR-129-2-3p, mmu-miR-669b-5p, mmu-miR-324-3p, mmu-miR-497a-5p,
mmu-miR-375-3p, mmu-miR-342-3p, mmu-miR-692, mmu-miR-24-3p, mmu-miR-466p-3p, mmu-miR-466l-5p, mmu-miR-31-5p, mmu-miR-9-5p, mmu-miR-709, mmu-miR-1960, mmu-miR-3089-5p, mmu-miR-214-3p
